ZNF573 (zinc finger protein 573)
Homo sapiens, ChEA3, ARCHS4 co-expression library

Content: the 300 genes whose expression follows the factor's most closely across public RNA-seq samples

Co-expressed genes (300):
SEPTIN6, RGS9, ZNF641, CICP1, DPPA2P1, ASS1P12, U2AF2, UPF1, ATXN7L3, CCDC169, LRRC37A2, CPA3, NPAP1, CCDC90B, SZRD1, APH1A, ZNF793, GANAB, ZNF713, MOGS, PRKCSH, NACC1, ISY1-RAB43, ZBTB8B, INPPL1,
CAPNS1, MINK1, NOP9, PRPF19, PRRC2A, BAG6, NPFFR1, AKT1, CHMP4B, PIGH, NFE2L1, DDX50P1, GNB2, PBX2, EPB41L4A, HDGF, RAB35, TRAF7, NELFB, ZNF382, RAB1B, ZDHHC15, ATP5MC2P3, LINC02210, EIF4G1,
PPP6R1, HNRNPL, MGAT4B, SEC61A1, P4HB, SDF4, BLTP2, WDR1, SSBP2, CA5A, WSB1, RAB5C, TAOK2, NUCB1, NDUFA3P4, FLII, ZDHHC5, HCAR1, PDCD6IPP2, GNB1, PCDHA4, FAM120A, CDC42BPB, TMEM259, SH3BP5L,
ARF3, CENPB, LASP1, LAMP1, TMEM266, DGKB, HNRNPUL1, HDLBP, OR11A1, FAM221A, MYH9, IFT22, ZNF891, PTPA, ARHGDIA, CIC, LRRC59, ZNF674, IKZF3, PPP1R9B, KDM5C, SUPT6H, YKT6, GRINA, TCF23,
PKD1L2, ERF, CLUH, TRIM28, TRIM73, RPAIN, EEF2, HNRNPUL2-BSCL2, SEPTIN9, RAD23B, CHPF2, PLEKHM2, ZNF667, CA5B, SNRNP70, CSNK1G2, SOX11, ATP13A5, SEPTIN14, GCN1, RNFT2, NUGGC, CTDNEP1, ZNF774, ATP1A1,
SLC39A7, TUBA1A, MCF2L2, ZNF665, KIR3DX1, PRKACA, TFE3, POU5F2, INTS1, GTF2IRD2, GLYR1, TLN1, ARFGAP1, ZNF506, OR4K3, ZNF626, GSTA4, PCBD2, ZFP14, PKN1, SLC4A2, SLC14A2, ZNF598, DCAF15, SANBR,
STMN1, SCAF1, ACIN1, PCNX3, ZNF566, DNAJC5, CARM1, PAAF1, SBF1, SLC22A25, SART1, ZBTB7B, LINC00933, ANAPC2, KLF16, CANT1, SCRIB, PSPN, METTL6, OGFR, MAPKAPK2, KCTD19, PKM, IRAK1, SLFN12L,
OR8X1P, RO60, ACTN4, MARCHF6, FAM168B, MSRB1P1, SMARCD2, RILPL1, ZFP82, ARHGEF2, CXADR, BTBD2, SMG5, PLXNB2, FAAP24, MLLT11, USP5, EIF3B, MYO1C, PCDHB1, TMEM213, PTPN23, ZNF556, RBM28, PLCB3,
ZNF738, OR7D2, YBX1, HIRA, RUFY2, MORN3, ZNF70, SKI, INF2, PNPLA6, CCNB3P1, MRPS17P1, CLPTM1, MAGI2, LRP10, MLEC, GPR137C, AP4S1, PACSIN2, IRAK1BP1, ZNF8, DUSP6, EHBP1L1, ZNF708, DNM2,
SEC22A, FBXL19, PIEZO1, ZNF677, PSMD3, NDST1, RPS6KA4, NREP, GATAD2A, MTND4P30, FBXO24, CERS2, NXNL2, MAZ, UBE2Z, PCDHA10, CAPN1, KIF6, CFAP92, LRRC49, GPR107, DVL1, SDHAF4, SBNO2, FBRS,
FLNA, PPP5D1P, ZNF829, ARHGEF11, ZNF426, PCDHA9, SF1, EFCAB6, TKT, ZNF292, CHRNA7, MFN2, TLE5, MARK2, BSG, FAM227A, NIBAN2, NOMO2, ZNF557, ZBTB25, DZANK1, ZNF865, KCNV1, ABL1, ANKRD52,
PKNOX1, PPP1R12C, SND1, F2RL3, CNOT12, AMD1P4, ESRRA, OR10V1, REPIN1, TSLIG3C, FER1L5, TMEM35A, PDZD7, ELF4, LMNB2, STRN4, SRRM2, GIPC1, ZNF431, CSTL1, VARS1, NEURL4, SLC35D4, ZNF844, RAPGEF1
